Organism: Arabidopsis thaliana
Source: Gene Ontology annotations
Aspect: biological process
Evidence codes: IBA biological aspect of ancestor; IC inferred by curator; IEA electronic annotation; IMP mutant phenotype; ISS sequence or structural similarity

Genes annotated directly (6):
- EDR1 (Protein kinase superfamily protein): acts upstream of or within, ISS PMID:11114160
- MAPKKK5 (mitogen-activated protein kinase kinase kinase 5): involved in, IMP PMID:27679653; IBA
- MEK1 (MAP kinase/ ERK kinase 1): acts upstream of or within, IC PMID:12119167
- MEKK1: acts upstream of or within, IMP PMID:9804171 | involved in, IBA
- MKK2 (MAP kinase kinase 2): acts upstream of or within, IC PMID:12119167
- MKK4 (mitogen-activated protein kinase kinase 4): acts upstream of or within, IC PMID:9878570

Genes annotated directly: involved in, IEA (41):
AT4G19110, AT5G45430, AT5G64730, ATARCA, ATMPK13, ATMPK8, MAPKKK16, MAPKKK17, MAPKKK18, MAPKKK20, MKK10, MKK5, MKK6, MKK7, MKK8, MKK9, MPK1, MPK10, MPK11, MPK12, MPK14, MPK15, MPK16, MPK17, MPK18,
MPK19, MPK2, MPK20, MPK3, MPK4, MPK5, MPK6, MPK7, MPK9, NP1, NP2, NP3, PPK1, RACK1B_AT, RACK1C_AT, VIK

Genes annotated directly: involved in, IBA (7):
- MAP3KA (mitogen-activated protein kinase kinase kinase 3)
- MAPKKK6 (mitogen-activated protein kinase kinase kinase 6)
- MAPKKK7 (mitogen-activated protein kinase kinase kinase 7)
- MAPKKK9 (mitogen-activated protein kinase kinase kinase 9)
- MEKK3
- MKK3 (mitogen-activated protein kinase kinase 3)
- YDA (Protein kinase superfamily protein)

GO term: MAPK cascade
An intracellular protein kinase cascade containing at least a MAP kinase (MAPK). It starts with the activation of a MAP3K, and the consecutive activation of a MPK2K and a MAPK. The cascade can also contain an additional tier: the upstream MAP4K. The kinases in each tier phosphorylate and activate the kinase in the downstream tier to transmit a signal within a cell.
Identifier: GO:0000165
Synonyms: MAP kinase cascade; MAP kinase kinase kinase cascade; MAPK signal transduction; MAPKKK cascade; mitogen-activated protein kinase cascade
Parent terms: is a intracellular signaling cassette
